Organism: Drosophila melanogaster
Source: FlyBase gene groups

Beta tubulins (B-TUB) (5):
betaTub56D, betaTub60D, betaTub65B, betaTub85D, betaTub97EF

Alpha tubulins (A-TUB) (5):
alphaTub67C alphaTub84B alphaTub84D alphaTub85E CG7794

Gamma tubulins (G-TUB) (2):
- gammaTub23C (gamma-Tubulin at 23C)
- gammaTub37C (gamma-Tubulin at 37C)

Gene group: Tubulins (TUB)
Identifier: FBgg0000250
Child terms with annotated genes: Beta tubulins (B-TUB) (5); Alpha tubulins (A-TUB) (5); Gamma tubulins (G-TUB) (2)
